Organism: Mus musculus
Source: miEAA, miRBase Seed family mature

microRNAs (3):
- mmu-miR-133a-3p
- mmu-miR-133b-3p
- mmu-miR-133c

microRNA set: UUGGUCC
